Transcription factor: ZNF318 (zinc finger protein 318)
Species: Homo sapiens
Database: ChEA3 tissue library, lung
Content: genes co-expressed with the factor in samples of this tissue

Co-expressed genes (300):
BRPF3, ZKSCAN8, PRRC2A, NCOA6, SP1, HUWE1, NUP153, MDC1, BAG6, PRRC2B, CMTR1, MED14, EHMT2, MTOR, TET3, UBAP2L, TCF20, DLG3, CILK1, PUM2, ZMYM3, UBN1, TRRAP, NSD1, DSCR8,
STRN, PATZ1, ZBTB39, CHD4, MEX3A, TMEM131, USP24, RP11-344N17.3, SPTBN2, KDM5C, ZBTB12, SYCE1, GTF2I, MED12, CHD8, RGP1, RANBP9, TBC1D16, NSD2, FBXO36P1, YBX2, FAM168A, CLSTN1, RARG, VIRMA,
AC005077.14, UBQLN4, PIAS3, EP300, PLCG1, SNRNP200, GANAB, ATXN2L, OR56A3, PRRC2C, CREBBP, SMARCC1, KMT2A, CUL7, ANKRD17, SMARCD2, KIF1B, MDN1, NUMA1, KMT2D, SOS1, ADGRL1, TRIP12, MCM3AP, RASGEF1C,
RAD21, HTT, ZMYM2, XPO5, BAZ1B, PRR14L, CHD6, NONO, PCGF3, PHF8, MAGEA2, MAST2, SMG7, NKD2, MBOAT1, KDM1B, TMEM65, RPRD1B, SERTAD4, ZMYM4, LSM14B, SMC1A, SETD5, ZC3H11A, RP11-344N17.15,
PHF2, RAVER2, RALGAPB, NFRKB, CAPRIN1, CPSF7, RP11-88I21.1, SBF1, SEC16A, FASN, PROM2, NUP188, MED13, ZNF512B, AGAP1, ACIN1, PKP4, ATAT1, ZCCHC14, RCC2, CIB3, TRIM44, EP400, BPTF, BAZ2A,
SUCO, VPS52, CELSR2, ESRP1, PCNT, RXRB, FBXO41, GNAS, MTX3, XPO7, NEMP1, MTSS2, SETD2, MAGEA3, CHD3, SMARCD1, MTA1, RHPN1, EPCAM, CAMSAP1, IGSF9, GCN1, DEK, FOXK2, EFNB3,
PI4KA, UBR5, ZNF609, MAGEA8, CLK2, ILF3, PDS5A, WDR27, NR2C2, ASH1L, DCAF7, RCOR1, PIP4K2B, USP19, CUL9, DVL1, TMEM123, PHF10, MAGEA12, PABPC1, FUBP1, BCL9, CTNND1, ARID1A, BTBD3,
SRCAP, DDX39B, HMGA1, MAML1, ARHGAP35, WASH5P, EXOC7, CSAG1, HCFC1, HNRNPUL2-BSCL2, SPINDOC, HNRNPA3, POM121, FAM168B, MTA2, CPSF1, NET1, ARFGEF2, JADE3, PTPRF, TPR, SCAF8, PRDM10, RBM12B, PBRM1,
TOP2B, RGL2, ZNF300, PHF3, RABGAP1, CBL, TOPBP1, SEMA4C, CAMSAP2, DYNC1H1, PRPF8, AKAP11, MAGEF1, ZFP91, PLXNA1, CCAR2, KLHL23, RBM12, KMT2B, ATP1A1, TEAD2, RYK, ASXL1, EIF4B, GSE1,
ZNF768, SREBF2, EEF1G, CCDC14, MED13L, MAGEA6, CABIN1, ZNF514, GSK3B, ZNF740, ZNF84, ADAR, PTPDC1, MAP3K9, SYNCRIP, AC024937.6, ANKIB1, RAC3, ARHGEF19, ZBTB5, TUT4, CDK5RAP2, FOXP4, CNOT1, SLC26A6,
POGZ, PATL1, HNRNPUL1, VANGL2, ADGRA3, NXF2, SLC35E2B, HNRNPL, CLASP1, RBBP8NL, RERE, CKAP5, MED23, DVL3, XPO1, ELP1, GDPD5, MAGEA2B, ZNF736, STAG3, PBX2, MARCKSL1, HECTD4, DSP, PTK7,
DIDO1, NOTCH2, CCHCR1, ICE1, EPHB3, KHDRBS1, DIP2B, MTMR4, UBE4B, USP32, EVPL, KIDINS220, RALGPS2, MIB1, NF1, SERBP1, LEMD2, LARP1, DDR1, ZKSCAN1, HNRNPU, RUMY3, PLCB3, SYT7, TAF4
